abnormal gustatory system physiology
Mus musculus, Mouse Genome Informatics, Mammalian Phenotype annotations of single-gene genotypes

any functional anomaly in the perception of taste

Identifier: MP:0001985
Synonyms: abnormal taste physiology; abnormal taste response
Parent terms: is a taste/olfaction phenotype
Child terms with annotated genes: abnormal taste sensitivity (20)

Genes whose perturbation gives this phenotype (11):
- Pkd2l1 (polycystic kidney disease 2-like 1): Pkd2l1<tm1.1Yuni>/Pkd2l1<tm1.1Yuni> PMID:21625513
- Tmc4 (transmembrane channel-like gene family 4): Tmc4<em1Abek>/Tmc4<em1Abek> PMID:34429071
- Itpr3 (inositol 1,4,5-triphosphate receptor 3): Itpr3<tf>/Itpr3<tf> PMID:23859941; Itpr3<tm1(NCOM)Mfgc>/Itpr3<tm1(NCOM)Mfgc> PMID:23859941
- Rgs21 (regulator of G-protein signalling 21): Rgs21<tm1.2Dski>/Rgs21<tm1.2Dski> PMID:29701767
- Plcb2 (phospholipase C, beta 2): Plcb2<tm1Dwu>/Plcb2<tm1Dwu> PMID:12581520
- Trpm5 (transient receptor potential cation channel, subfamily M, member 5): Trpm5<tm1Csz>/Trpm5<tm1Csz> PMID:12581520
- Entpd2 (ectonucleoside triphosphate diphosphohydrolase 2): Entpd2<tm1Srob>/Entpd2<tm1Srob> PMID:23959882
- Ffar1 (free fatty acid receptor 1): Ffar1<tm1Dgen>/Ffar1<tm1Dgen> PMID:20573884
- Ffar4 (free fatty acid receptor 4): Ffar4<tm1Sdmk>/Ffar4<tm1Sdmk> PMID:20573884
- Calhm1 (calcium homeostasis modulator 1): Calhm1<tm1Geno>/Calhm1<tm1Geno> PMID:29681531
- Calhm3 (calcium homeostasis modulator 3): Calhm3<em1Jkf>/Calhm3<em1Jkf> PMID:29681531

Further genes annotated to more specific terms (12):
- Cnr1 (cannabinoid receptor 1)
- Gnat3 (G protein subunit alpha transducin 3)
- Pou2f3 (POU domain, class 2, transcription factor 3)
- Scn7a (sodium channel, voltage-gated, type VII, alpha)
- Slc6a1 (solute carrier family 6 (neurotransmitter transporter, GABA), member 1)
- Soa (sucrose octaacetate aversion)
- Tas1r1 (taste receptor, type 1, member 1)
- Tas1r2 (taste receptor, type 1, member 2)
- Tas1r3 (taste receptor, type 1, member 3)
- Tas2r105 (taste receptor, type 2, member 105)
- Trpa1 (transient receptor potential cation channel, subfamily A, member 1)
- Trpv1 (transient receptor potential cation channel, subfamily V, member 1)
